Relations of Homo sapiens NUCB2 in curated interaction databases, through Pathway Commons

NUCB2 interacts with AKAP1 (BioGRID) [PMID 34079125]; ANGPT4 (BioGRID) [PMID 33961781]; APEX1 (BioGRID) [PMID 28986522]; ARL13B (BioGRID) [PMID 32296183]; ASPH (BioGRID) [PMID 32296183]; AXL (IntAct/BioGRID) [PMID 35384245]; BRCA1 (BioGRID) [PMID 34591612]; CALR3 (BioGRID) [PMID 31056421, 34079125]; CALU (BioGRID) [PMID 26344197, 34079125]; CAMK1D (BioGRID) [PMID 22863883]; CAPZB (BioGRID) [PMID 35271311]; CASP3 (IntAct) [PMID 18154733]; CASP6 (IntAct) [PMID 18154733]; CASP7 (IntAct) [PMID 18154733]; CASP8 (IntAct) [PMID 18154733]; CCDC6 (BioGRID) [PMID 35384245]; CDC73 (BioGRID) [PMID 27462432]; CEBPG (BioGRID) [PMID 33961781]; CLU (BioGRID) [PMID 22863883]; COLEC10 (IntAct/BioGRID) [PMID 26186194, 28514442, 33961781]; COPA (BioGRID) [PMID 35271311]; COPE (BioGRID) [PMID 35271311]; CSTL1 (BioGRID) [PMID 33961781]; CTSB (BioGRID) [PMID 34709727]; CTSS (BioGRID) [PMID 34709727].
NUCB2 interacts with CUL2 (IntAct/BioGRID) [PMID 21145461]; DNAJB11 (BioGRID) [PMID 33957083]; DNAJB12 (BioGRID) [PMID 33957083]; DNAJB9 (BioGRID) [PMID 33957083]; DNAJC10 (BioGRID) [PMID 33957083]; DNAJC3 (BioGRID) [PMID 33957083]; DPP4 (BioGRID) [PMID 34709727]; E2F1 (BIND) [PMID 12808131]; EPHA10 (IntAct/BioGRID) [PMID 35384245]; FFAR2 (BioGRID) [PMID 32296183]; FKBP10 (BioGRID) [PMID 31536960]; FNDC5 (BioGRID) [PMID 33961781]; GADD45A (IntAct/BioGRID) [PMID 21988832]; GLUL (BioGRID) [PMID 31536960]; GNAI3 (BioGRID) [PMID 21988832]; GNAS (BioGRID) [PMID 21988832]; GTF2H4 (BioGRID) [PMID 31536960]; HNRNPL (BioGRID) [PMID 28611215]; HSPA13 (BioGRID) [PMID 33957083]; HSPA1L (BioGRID) [PMID 22863883]; HSPA5 (BioGRID) [PMID 33957083]; IMMP2L (IntAct/BioGRID) [PMID 31617661]; JUN (BioGRID) [PMID 35271311]; JUNB (IntAct/BioGRID) [PMID 28514442, 33961781]; LRRC59 (BioGRID) [PMID 34079125].
NUCB2 interacts with MANSC1 (IntAct/BioGRID) [PMID 28514442]; MGARP (BioGRID) [PMID 31536960]; NAE1 (BioGRID) [PMID 22863883]; NDN (BioGRID/HPRD) [PMID 10915798]; NOP56 (BioGRID) [PMID 34079125]; NR1I2 (BIND/BioGRID/HPRD) [PMID 15604093]; NUCB1 (BioGRID) [PMID 33961781]; PCM1 (BioGRID) [PMID 35384245]; PDIA4 (BioGRID) [PMID 34079125]; PLA2G2D (BioGRID) [PMID 33961781]; RET (IntAct/BioGRID) [PMID 35384245]; SDF4 (BioGRID) [PMID 31536960]; SEC61B (BioGRID) [PMID 34079125]; SLC7A1 (BioGRID) [PMID 32296183]; SMARCD1 (BioGRID) [PMID 21988832]; SNX27 (BioGRID) [PMID 34315543]; SPTAN1 (BioGRID) [PMID 26344197]; STAR (BioGRID) [PMID 12909641]; SYNE3 (BioGRID) [PMID 34079125]; TAF1 (BIND) [PMID 12808131]; TCTN1 (IntAct/BioGRID) [PMID 26638075]; TCTN3 (IntAct/BioGRID) [PMID 26638075]; TFRC (BioGRID) [PMID 34709727]; TGOLN2 (BioGRID) [PMID 35696571]; TIMM10 (BioGRID) [PMID 33961781].
NUCB2 interacts with TMEM106B (BioGRID) [PMID 33545068]; TNNI2 (IntAct/BioGRID) [PMID 28514442, 33961781]; TREM2 (BioGRID) [PMID 33961781]; TRIM25 (BioGRID) [PMID 29117863]; TRIM67 (BioGRID) [PMID 36215168]; TUBB6 (BioGRID) [PMID 22863883]; VAPA (BioGRID) [PMID 34079125]; XPO1 (BioGRID) [PMID 21988832]; YIPF5 (BioGRID) [PMID 35271311]; ZNF280A (IntAct/BioGRID) [PMID 28514442, 33961781]; ZNRD2 (BioGRID) [PMID 26344197]; ZRANB1 (BioGRID) [PMID 35944360].